# PMC11274695__F3

Organism: Homo sapiens
Source: Harmonizome dataset PFOCR Pathway Figure Associations 2024
Set type: pathway
Association: protein-pathway associations extracted from figures in published literature
Measurement: association by literature curation

Interacting proteins in the classical cell signaling pathway validated using BiFC (Pathway Figure Optical Character Recognition, )

Genes (22):
- MSBP1 (minisatellite binding protein 1)
- MAPT (microtubule associated protein tau)
- MYD88 (MYD88 innate immune signal transduction adaptor)
- ATG3 (autophagy related 3)
- CACYBP (calcyclin binding protein)
- MYC (MYC proto-oncogene, bHLH transcription factor)
- TMEM134 (transmembrane protein 134)
- FOS (Fos proto-oncogene, AP-1 transcription factor subunit)
- CCND1 (cyclin D1)
- AJUBA (ajuba LIM protein)
- IL10 (interleukin 10)
- APC (APC regulator of Wnt signaling pathway)
- HTATIP2 (HIV-1 Tat interactive protein 2)
- EMP3 (epithelial membrane protein 3 (MAM blood group))
- VRK2 (VRK serine/threonine kinase 2)
- PLP2 (proteolipid protein 2)
- CDKN2A (cyclin dependent kinase inhibitor 2A)
- RAP2A (RAP2A, member of RAS oncogene family)
- CTNNB1 (catenin beta 1)
- FLOT1 (flotillin 1)
- BATF3 (basic leucine zipper ATF-like transcription factor 3)
- TRAF6 (TNF receptor associated factor 6)

Study: PMC11274695
Link: https://pfocr.wikipathways.org/figures/PMC11274695__F3.html
